# negative regulation of gene expression

Organism: Homo sapiens
Source: miEAA, miRPathDB GO Biological process mature

microRNAs (269):
hsa-miR-491-5p, hsa-miR-193b-3p, hsa-miR-23a-3p, hsa-miR-6820-5p, hsa-miR-195-5p, hsa-miR-4467, hsa-miR-422a, hsa-miR-204-5p, hsa-miR-744-5p, hsa-miR-19b-3p, hsa-miR-106a-5p, hsa-miR-221-3p, hsa-miR-548e-5p, hsa-miR-101-3p, hsa-miR-493-3p, hsa-miR-548at-3p, hsa-miR-518d-3p, hsa-miR-1180-3p, hsa-miR-9-5p, hsa-miR-1207-5p, hsa-miR-296-3p, hsa-miR-361-5p, hsa-miR-505-5p, hsa-miR-182-5p, hsa-miR-548ae-3p,
hsa-miR-1277-5p, hsa-miR-4804-3p, hsa-miR-590-5p, hsa-miR-1908-3p, hsa-miR-301a-3p, hsa-miR-548bb-3p, hsa-miR-181b-5p, hsa-miR-374c-3p, hsa-miR-153-3p, hsa-miR-6887-5p, hsa-miR-100-5p, hsa-miR-424-5p, hsa-miR-363-3p, hsa-miR-6885-5p, hsa-miR-302b-5p, hsa-miR-548aj-3p, hsa-miR-548ap-3p, hsa-miR-448, hsa-miR-149-5p, hsa-miR-548d-3p, hsa-miR-27b-3p, hsa-miR-4464, hsa-miR-181c-5p, hsa-miR-29c-3p, hsa-miR-429,
hsa-miR-34a-3p, hsa-miR-133b, hsa-let-7f-2-3p, hsa-miR-218-5p, hsa-miR-324-5p, hsa-miR-23b-3p, hsa-miR-1301-3p, hsa-miR-135a-5p, hsa-miR-6766-5p, hsa-miR-507, hsa-miR-5007-3p, hsa-miR-140-5p, hsa-miR-561-3p, hsa-miR-664a-3p, hsa-miR-450a-2-3p, hsa-miR-3973, hsa-miR-4716-3p, hsa-miR-106b-3p, hsa-miR-519a-3p, hsa-miR-135b-5p, hsa-miR-206, hsa-let-7a-5p, hsa-miR-4295, hsa-miR-340-5p, hsa-miR-6800-5p,
hsa-miR-7844-5p, hsa-miR-125a-5p, hsa-miR-1296-5p, hsa-miR-144-3p, hsa-miR-548ac, hsa-let-7e-5p, hsa-miR-146a-5p, hsa-miR-4260, hsa-miR-6756-5p, hsa-miR-181a-5p, hsa-miR-296-5p, hsa-miR-183-5p, hsa-miR-34c-3p, hsa-miR-615-3p, hsa-miR-548h-3p, hsa-miR-30a-5p, hsa-let-7g-3p, hsa-miR-125b-5p, hsa-miR-5701, hsa-miR-208a-3p, hsa-miR-663a, hsa-miR-330-3p, hsa-miR-212-3p, hsa-miR-155-5p, hsa-let-7a-2-3p,
hsa-miR-30e-5p, hsa-miR-126-3p, hsa-miR-33a-5p, hsa-miR-548ah-3p, hsa-miR-34c-5p, hsa-miR-15a-5p, hsa-miR-652-3p, hsa-miR-484, hsa-miR-503-5p, hsa-miR-548z, hsa-miR-6763-5p, hsa-miR-214-3p, hsa-miR-141-3p, hsa-miR-548x-3p, hsa-miR-605-3p, hsa-let-7a-3p, hsa-miR-93-5p, hsa-miR-139-5p, hsa-miR-3175, hsa-miR-381-3p, hsa-miR-548am-3p, hsa-miR-877-5p, hsa-miR-20a-5p, hsa-miR-1179, hsa-miR-25-3p,
hsa-miR-27a-5p, hsa-miR-486-3p, hsa-miR-378a-3p, hsa-miR-19a-3p, hsa-miR-95-5p, hsa-miR-18a-3p, hsa-miR-16-5p, hsa-miR-3150a-3p, hsa-miR-524-5p, hsa-miR-106b-5p, hsa-miR-191-5p, hsa-miR-1229-3p, hsa-miR-6838-5p, hsa-miR-29b-3p, hsa-miR-539-5p, hsa-miR-494-3p, hsa-miR-148a-3p, hsa-miR-505-3p, hsa-miR-6825-5p, hsa-miR-3692-3p, hsa-miR-4325, hsa-miR-5692a, hsa-miR-15b-5p, hsa-miR-519c-3p, hsa-miR-6076,
hsa-miR-219a-5p, hsa-miR-520d-5p, hsa-miR-99a-5p, hsa-miR-203a-3p, hsa-miR-1185-2-3p, hsa-miR-34a-5p, hsa-miR-582-5p, hsa-miR-21-5p, hsa-miR-6732-5p, hsa-miR-324-3p, hsa-miR-223-3p, hsa-miR-186-5p, hsa-miR-152-3p, hsa-miR-6814-3p, hsa-miR-22-3p, hsa-miR-3148, hsa-miR-3666, hsa-miR-210-3p, hsa-miR-196a-5p, hsa-miR-302d-5p, hsa-miR-92b-3p, hsa-miR-27a-3p, hsa-miR-4748, hsa-miR-629-5p, hsa-miR-342-5p,
hsa-miR-939-5p, hsa-miR-3680-3p, hsa-miR-196b-3p, hsa-miR-1343-5p, hsa-miR-5572, hsa-miR-548t-3p, hsa-miR-138-5p, hsa-miR-184, hsa-miR-185-5p, hsa-miR-548aq-3p, hsa-miR-671-5p, hsa-miR-6509-5p, hsa-miR-4278, hsa-miR-144-5p, hsa-miR-339-3p, hsa-miR-519b-3p, hsa-miR-5011-5p, hsa-miR-128-3p, hsa-miR-497-5p, hsa-miR-421, hsa-miR-548ay-3p, hsa-miR-410-3p, hsa-miR-328-3p, hsa-miR-30a-3p, hsa-miR-17-5p,
hsa-miR-656-3p, hsa-miR-16-2-3p, hsa-miR-301b-3p, hsa-miR-190a-3p, hsa-miR-877-3p, hsa-miR-130b-3p, hsa-miR-145-5p, hsa-miR-222-3p, hsa-miR-449a, hsa-miR-3616-3p, hsa-miR-92a-1-5p, hsa-miR-92a-2-5p, hsa-miR-30b-5p, hsa-miR-130a-3p, hsa-miR-196b-5p, hsa-let-7b-3p, hsa-miR-31-5p, hsa-let-7c-5p, hsa-miR-300, hsa-miR-6872-5p, hsa-miR-557, hsa-miR-4477a, hsa-miR-198, hsa-miR-935, hsa-miR-29a-3p,
hsa-miR-107, hsa-miR-423-5p, hsa-let-7b-5p, hsa-miR-199a-5p, hsa-miR-708-5p, hsa-miR-30c-5p, hsa-miR-6797-3p, hsa-let-7f-1-3p, hsa-miR-548j-3p, hsa-miR-30d-5p, hsa-miR-4720-3p, hsa-miR-34b-5p, hsa-miR-518c-3p, hsa-miR-454-3p, hsa-miR-495-3p, hsa-miR-17-3p, hsa-miR-195-3p, hsa-miR-5681a, hsa-miR-18a-5p, hsa-miR-96-5p, hsa-let-7c-3p, hsa-miR-488-5p, hsa-miR-6794-5p, hsa-miR-181d-5p, hsa-miR-33b-5p,
hsa-miR-200a-3p, hsa-miR-103a-3p, hsa-miR-423-3p, hsa-miR-200b-3p, hsa-miR-128-1-5p, hsa-miR-98-3p, hsa-miR-26a-5p, hsa-miR-548aa, hsa-miR-892b, hsa-miR-92a-3p, hsa-miR-1181, hsa-miR-205-5p, hsa-miR-10b-5p, hsa-miR-4763-3p, hsa-miR-331-3p, hsa-miR-200c-3p, hsa-miR-450b-5p, hsa-miR-200a-5p, hsa-miR-4782-3p
